# retinal pigment epithelium

Organism: Rattus norvegicus
Source: TISSUES (Jensen lab), knowledge channel; confidence from 1 to 5
Aspect: BrendaTissueOBO

The pigment cell layer that nourishes the retinal cells, located just outside the retina and attached to the choroid.

Genes annotated directly (1):
- Atp1b2 (ATPase Na+/K+ transporting subunit beta 2): confidence 4, UniProtKB-RC

Identifier: BTO:0001177
Parent terms: is a epithelium; part of retina
